Gene list: OLQsoVL(WBbt:0004424)
Species: Caenorhabditis elegans
Database: WormEnrichr library Anatomic Associations WormBase 2018
Set type: genes associated with an anatomical structure

Genes (11):
- dpy-14 (Nematode cuticle collagen N-terminal domain-containing protein)
- dpy-31 (Zinc metalloproteinase dpy-31)
- inx-12 (Innexin-12)
- inx-13 (Innexin)
- inx-5 (Innexin-5)
- itx-1 (InTestinal NeureXin-like)
- lev-8 (AcetylCholine Receptor)
- nhr-67 (Nuclear hormone receptor family member nhr-67)
- pnc-1 (nicotinamidase)
- ptr-10 (SSD domain-containing protein)
- unc-7 (Innexin;Innexin unc-7)
